# chronic cervicitis

Organism: Homo sapiens
Source: Harmonizome dataset DISEASES Text-mining Gene-Disease Association Evidence Scores
Set type: disease
Association: gene-disease associations from automated text-mining of biomedical literature
Measurement: association by text-mining

Genes (36):
GP6, GP5, DEFA5, POLB, PIWIL1, HSP90AB1, TNNT1, SLC16A4, SLC16A3, EHF, THEM4, FLNA, DAP, VEGFC, HSPA4, BIRC5, MCM7, ALLC, TP53, BSG, CA2, S100A9, HRAS, FUS, HLA-C,
MKI67, SMAD2, PKM, HMGB1, CBS, TLR9, AGER, EIF2AK3, CDKN2A, SLC2A1, ACTB
